Tongue cancer
Homo sapiens, Enrichr library Rare Diseases GeneRIF ARCHS4 Predictions

Set type: genes associated with a disease
Resource: https://www.ncbi.nlm.nih.gov/gene/about-generif

Genes (200):
ABCC1, ABL1, ACTN1, ACTN4, ADAM15, ADAM9, AKT1, AKT1S1, ANAPC2, ANKRD52, ANO6, APH1A, APLP2, APP, ARHGAP31, ARHGEF11, ARHGEF2, ATP13A3, ATXN7L3, B4GALT5, BAG6, BCL3, BCL9L, BLTP2, CALR,
CANT1, CAPN1, CAPN2, CAPNS1, CD151, CDC42BPB, CEBPB, CENPB, CHMP4B, CHPF2, CKAP4, CLIC4, CLPTM1, CMTR1, CNOT12, CTNNA1, CTNND1, CYFIP1, DLST, DNM2, DVL3, ECE1, EHD1, EHD4, EIF4G1,
ELF4, ERF, ERGIC1, FAM120A, FLII, FLNA, FLNB, FOSL2, FURIN, GAK, GALNT2, GANAB, GATAD2A, GNAI2, GNB1, GNB2, GNS, GPR107, GRINA, GRN, HDLBP, HELZ2, HNRNPUL1, IER3, IGF2R,
IL13RA1, INF2, INPPL1, INTS1, ISY1-RAB43, ITGB1, ITGB5, ITPR3, KDM5C, KHNYN, KIRREL1, LAMB2, LAMC1, LAMP1, LASP1, LMNA, LRP1, LRP10, LRRC59, MAPKAPK2, METRNL, MGAT1, MGAT4B, MICALL1, MINK1,
MMP14, MOGS, MPRIP, MRC2, MYH9, MYO1C, MYO1E, MYO9B, MYOF, NACC1, NCOR2, NDST1, NECTIN2, NFE2L1, NFKB2, NIBAN2, NOP9, NOTCH2, NUCB1, OGFR, OSMR, P4HB, PACSIN2, PCNX3, PFKFB3,
PHRF1, PICALM, PIEZO1, PKM, PLCB3, PLEKHM2, PLXNB2, PNPLA6, PPARD, PRRC2A, PTPN1, PVR, PXDC1, PXN, RAB35, RAB5C, RAD23B, RAPGEF1, RPS6KA4, RRBP1, SBNO2, SCAF1, SDF4, SEC16A, SEC61A1,
SELENON, SEPTIN9, SH3BP5L, SHC1, SLC12A4, SLC16A3, SLC39A7, SLC4A2, SLC9A1, SMG5, SNX33, SNX9, SPHK1, SPSB1, SRC, SUPT6H, SURF4, SZRD1, TAOK2, TBC1D2B, TBC1D9B, TFE3, TGOLN2, TICAM1, TIMP2,
TLN1, TM9SF3, TMBIM1, TMEM127, TMEM63B, TNIP1, TNS3, TPD52L2, TPM4, TRAF7, TRAPPC10, TRIM25, TRIO, TRIP10, TRIP12, TTYH3, U2AF2, UBE2Z, UBE3C, UPF1, WDR1, YKT6, ZC3H12A, ZC3H7B, ZDHHC5
